Organism: Homo sapiens
Source: DoRothEA, low-confidence levels D and E
Confidence scale: A (highest, curated) to E (lowest, predicted from motifs or co-expression)

Confidence E, positive mode of regulation (72):
ASB1, ASB16, ATF7IP2, CDKN2A, CECR2, CLK2, CMTR1, CSTF1, DPEP2, DPF2, EDC3, EMP1, FAM218A, FAM78A, FRAT2, GAB3, HINFP, IFFO1, LCMT2, LYL1, MOB3A, NCOA5, PATZ1, PCTP, PDE6B,
RINL, SIRPB2, SLC25A38, UBE2Q1, VMA12, ZBTB3, ZBTB46, ZC3H10, ZFP3, ZFP82, ZIK1, ZKSCAN4, ZNF134, ZNF135, ZNF154, ZNF175, ZNF202, ZNF211, ZNF225, ZNF253, ZNF256, ZNF285, ZNF304, ZNF319, ZNF329,
ZNF382, ZNF416, ZNF418, ZNF419, ZNF502, ZNF512, ZNF544, ZNF547, ZNF549, ZNF551, ZNF585B, ZNF606, ZNF607, ZNF691, ZNF7, ZNF740, ZNF746, ZNF772, ZNF776, ZNF814, ZNF844, ZNF875

Transcription factor: ZNF671 (zinc finger protein 671)
